Phenotype: Sydney crease
Species: Homo sapiens
Database: Human Phenotype Ontology gene annotations
Description: Extension of the proximal transverse crease (five finger crease) to the ulnar edge of the palm.
Identifier: HP:0011311
Parent terms: is a Abnormal palmar crease morphology

Genes with this phenotype in their diseases (1):
- YY1 (YY1 transcription factor): Gabriele-de Vries syndrome (ORPHA:506358, occasional)
